regulation of IRE1-mediated unfolded protein response
Drosophila melanogaster, Gene Ontology annotations

Any process that modulates the frequency, rate or extent of the IRE1-mediated unfolded protein response.

Identifier: GO:1903894
Synonyms: regulation of endoplasmic reticulum unfolded protein response; IRE1 signaling; regulation of IRE1 branch of UPR; regulation of UPR signaling by IRE1 stress sensor
Parent terms: is a regulation of endoplasmic reticulum unfolded protein response
Regulates: regulates IRE1-mediated unfolded protein response
Child terms with annotated genes: negative regulation of IRE1-mediated unfolded protein response (1)
Aspect: biological process
Evidence codes: IBA biological aspect of ancestor

Genes annotated directly (1):
- Fic (Fic domain-containing protein): involved in, IBA

Further genes annotated to more specific terms (1):
Gp93
